# musculoskeletal system cancer

Organism: Homo sapiens
Source: Harmonizome dataset GWASdb SNP-Disease Associations
Set type: disease
Association: gene-disease associations by manual GWAS curation
Measurement: genetic association by data aggregation from genome-wide association and other genetic association studies

An organ system cancer located_in the muscular and skeletal organs and characterized by uncontrolled cellular proliferation of the musculoskeletal organs. (Human Disease Ontology, DOID_0060100)

Genes (14):
- EGR2 (early growth response 2)
- GRM4 (glutamate metabotropic receptor 4)
- CIROZ (ciliated left-right organizer protein containing ZP-N domains)
- ADAMTS6 (ADAM metallopeptidase with thrombospondin type 1 motif 6)
- ADAMTS17 (ADAM metallopeptidase with thrombospondin type 1 motif 17)
- TASOR2 (transcription activation suppressor family member 2)
- ARHGEF10 (Rho guanine nucleotide exchange factor 10)
- CREB5 (cAMP responsive element binding protein 5)
- ZC3H3 (zinc finger CCCH-type containing 3)
- KCNMA1 (potassium calcium-activated channel subfamily M alpha 1)
- MTSS1 (MTSS I-BAR domain containing 1)
- GPR149 (G protein-coupled receptor 149)
- TRAPPC9 (trafficking protein particle complex subunit 9)
- RAD50 (RAD50 double strand break repair protein)

Link: http://jjwanglab.org/gwasdb/gwasdb2/gwasdb2/go_trait/DOID:0060100
